Perivascular cells, Breast
Homo sapiens, singleCellBase

Subtypes: Differentiated-PVL; Immature-PVL
Papers: Stromal cell diversity associated with immune evasion in Human triple-negative breast cancer
Tissue: Breast

Markers, PMID 32790115 (3):
MYH11, MYLK, TAGLN

Markers, PMID 32790115 (3):
CD36, RGS5, PDGFRB
